Organism: Pseudomonas aeruginosa PAO1
Source: iModulonDB, dataset precise411
Method: independent component analysis of an RNA expression compendium
Expression variance explained: 1.10%

Member genes:
- cysA (PA0280): sulfate.thiosulfate ABC transporter ATP-binding protein CysA [Inorganic ion transport and metabolism]
- cysW (PA0281): sulfate transporter CysW [Inorganic ion transport and metabolism]
- PA2085: ring-hydroxylating dioxygenase small subunit [Secondary metabolites biosynthesis, transport, and catabolism]
- PA2086: epoxide hydrolase [Function unknown]
- PA2087: hypothetical protein
- PA2090: hypothetical protein [Energy production and conversion]
- PA2204: ABC transporter [Amino acid transport and metabolism]
- PA2307: ABC transporter permease [Inorganic ion transport and metabolism]
- PA2597: hypothetical protein [Lipid transport and metabolism]
- PA3441: molybdopterin-binding protein [Coenzyme transport and metabolism]
- PA3442: aliphatic sulfonates ABC transporter ATP-binding subunit [Inorganic ion transport and metabolism]
- PA3443: ABC transporter permease [Inorganic ion transport and metabolism]
- PA3444: alkanesulfonate monooxygenase [Energy production and conversion]
- PA3445: hypothetical protein [Inorganic ion transport and metabolism]
- tauD (PA3935): taurine dioxygenase [Secondary metabolites biosynthesis, transport, and catabolism]
- PA3936: taurine ABC transporter permease [Inorganic ion transport and metabolism]
- PA3937: taurine ABC transporter ATP-binding protein [Inorganic ion transport and metabolism]
- PA5383: hypothetical protein [Function unknown]

iModulon: CysB-1 iModulon
Regulator: YdfF or CysB
Function: Sulfonate utilization operons
Category: Metal Homeostasis
Overlap with the known regulon: precision 39%, recall 54%
